Organism: Drosophila melanogaster
Source: Gene Ontology annotations
Aspect: cellular component
Evidence codes: IDA direct assay

Genes annotated directly (1):
- SuUR (Suppressor of Under-Replication): located in, IDA PMID:12456726

GO term: intercalary heterochromatin
Any of the regions of heterochromatin that form a reproducible set of dense bands scattered along the euchromatic arms in polytene chromosomes.
Identifier: GO:0005725
Parent terms: is a heterochromatin
